Organism: Mus musculus
Source: Rat Genome Database disease ontology annotations
Evidence codes: IAGP association of genotype and phenotype; ISO sequence orthology

Genes annotated directly (2):
- Pbx1 (pre B cell leukemia homeobox 1): IAGP from MouseDO; ISO from OMIM; ISO from ClinVar PMID:25741868; 1 more
- Son (Son DNA binding protein): ISO PMID:31005274

Disease: congenital anomalies of kidney and urinary tract syndrome with or without hearing loss, abnormal ears, or developmental delay
A syndrome characterized by variable congenital anomalies of the kidney and urinary tract and variable presentation of ear abnormalities, hearing loss, and global developmental delay that has material basis in heterozygous mutation in the PBX1 gene on chromosome 1q23.3 or deletion of a genomic region that includes the PBX1 gene.
Identifier: DOID:0112359
Synonyms: CAKUTHED
Parent terms: is a autosomal dominant disease; is a urinary system disease; is a syndrome; is a Multiple Abnormalities
